amnestic disorder
Mus musculus, Alliance of Genome Resources disease annotations

A cognitive disorder where the memory is disturbed or lost and involves the loss of memories previously established, loss of the ability to create new memories, or loss of the ability to learn new information.

Identifier: DOID:10914
Synonyms: amnesia; amnesia memory loss; amnesias; Amnestic State; amnestic syndrome; Global Amnesia
Parent terms: is a cognitive disorder; is a Memory Disorders
Child terms with annotated genes: retrograde amnesia (1); Alcohol Amnestic Disorder (2)
Evidence codes: IEA electronic annotation

Associated genes (14):
- Bche (butyrylcholinesterase): implicated via orthology, IEA based on Bche (Rno)
- Irs1 (insulin receptor substrate 1): implicated via orthology, IEA based on chico (Dme)
- Cartpt (CART prepropeptide): marker via orthology, IEA based on Cartpt (Rno)
- Htr7 (5-hydroxytryptamine (serotonin) receptor 7): implicated via orthology, IEA based on Htr7 (Rno)
- Irs2 (insulin receptor substrate 2): implicated via orthology, IEA based on chico (Dme)
- Gja1 (gap junction protein, alpha 1): implicated via orthology, IEA based on Gja1 (Rno)
- Hrh3 (histamine receptor H3): implicated via orthology, IEA based on Hrh3 (Rno)
- Bdnf (brain derived neurotrophic factor): marker via orthology, IEA based on Bdnf (Rno)
- Creb1 (cAMP responsive element binding protein 1): implicated via orthology, IEA based on Creb1 (Rno)
- Ppargc1a (peroxisome proliferative activated receptor, gamma, coactivator 1 alpha): marker via orthology, IEA based on Ppargc1a (Rno)
- Mapt (microtubule-associated protein tau): implicated via orthology, IEA based on MAPT (Hsa), tau (Dme)
- Drd3 (dopamine receptor D3): implicated via orthology, IEA based on Drd3 (Rno)
- Irs4 (insulin receptor substrate 4): implicated via orthology, IEA based on chico (Dme)
- Irs3 (insulin receptor substrate 3): implicated via orthology, IEA based on chico (Dme)

Further genes annotated to more specific terms (3):
Avp Pomc Ptgs2
